Organism: Homo sapiens
Source: Probes & Drugs

Targets (11):
- ADRA1A (adrenoceptor alpha 1A): biochemical pActivity 4.4
- ADRA2C (adrenoceptor alpha 2C): biochemical pActivity 5.03
- CASP6 (caspase 6): biochemical pActivity 4.94
- CYP1A2 (cytochrome P450 family 1 subfamily A member 2): cellular pActivity 6.22
- CYP3A4 (cytochrome P450 family 3 subfamily A member 4): biochemical pActivity 6.22
- HTR2A (5-hydroxytryptamine receptor 2A): biochemical pActivity 5.35
- HTR2B (5-hydroxytryptamine receptor 2B): biochemical pActivity 7.5; cellular pActivity 7.0
- HTR2C (5-hydroxytryptamine receptor 2C): biochemical pActivity 5.17
- HTR3A (5-hydroxytryptamine receptor 3A): antagonist; biochemical pActivity 9.3; drug target
- HTR3B (5-hydroxytryptamine receptor 3B): antagonist
- KCNH2 (potassium voltage-gated channel subfamily H member 2): biochemical pActivity 5.49; cellular pActivity 5.56

Compound: ALOSETRON
